interleukin-2-mediated signaling pathway (GO:0038110)
Homo sapiens, miEAA, GO Annotations indirect mature

microRNAs (202):
hsa-miR-6747-5p, hsa-miR-7158-5p, hsa-miR-23a-3p, hsa-miR-6808-3p, hsa-miR-4302, hsa-let-7e-5p, hsa-miR-500b-3p, hsa-miR-4778-3p, hsa-miR-544a, hsa-miR-6726-5p, hsa-miR-503-3p, hsa-miR-6842-5p, hsa-miR-8052, hsa-miR-922, hsa-miR-6871-3p, hsa-miR-373-3p, hsa-miR-6845-3p, hsa-miR-6878-5p, hsa-miR-6875-5p, hsa-miR-4455, hsa-miR-3120-5p, hsa-miR-4457, hsa-miR-124-5p, hsa-miR-188-5p, hsa-miR-1180-5p,
hsa-miR-30d-5p, hsa-miR-198, hsa-miR-138-2-3p, hsa-miR-222-3p, hsa-miR-4510, hsa-miR-3199, hsa-miR-4793-3p, hsa-miR-6762-3p, hsa-miR-504-5p, hsa-miR-181a-5p, hsa-miR-128-3p, hsa-miR-1248, hsa-miR-106b-5p, hsa-miR-6752-5p, hsa-miR-6130, hsa-miR-20a-5p, hsa-miR-130b-3p, hsa-miR-6875-3p, hsa-miR-4684-5p, hsa-miR-504-3p, hsa-miR-484, hsa-miR-4768-5p, hsa-miR-8485, hsa-miR-6867-3p, hsa-miR-335-5p,
hsa-miR-4763-5p, hsa-miR-6809-3p, hsa-miR-155-5p, hsa-miR-4438, hsa-miR-6805-3p, hsa-miR-3667-3p, hsa-miR-642a-5p, hsa-miR-6732-5p, hsa-miR-4513, hsa-miR-6895-3p, hsa-miR-367-5p, hsa-miR-92a-3p, hsa-miR-7973, hsa-miR-6857-3p, hsa-miR-29b-3p, hsa-miR-323a-3p, hsa-miR-6129, hsa-miR-1234-3p, hsa-miR-4753-3p, hsa-miR-7110-3p, hsa-miR-520c-3p, hsa-miR-8080, hsa-miR-23b-3p, hsa-miR-200a-3p, hsa-miR-7151-3p,
hsa-miR-4287, hsa-miR-1294, hsa-miR-877-3p, hsa-miR-5681a, hsa-miR-410-5p, hsa-miR-3652, hsa-miR-6133, hsa-miR-124-3p, hsa-miR-6817-3p, hsa-miR-181c-5p, hsa-miR-6837-3p, hsa-miR-1178-3p, hsa-miR-555, hsa-miR-4439, hsa-miR-6499-3p, hsa-miR-6866-3p, hsa-miR-3620-3p, hsa-miR-6837-5p, hsa-miR-6834-5p, hsa-miR-527, hsa-miR-6894-3p, hsa-miR-3124-3p, hsa-miR-6760-5p, hsa-miR-3194-3p, hsa-miR-7113-3p,
hsa-miR-5581-3p, hsa-miR-6789-3p, hsa-miR-3136-5p, hsa-miR-6734-3p, hsa-miR-6892-3p, hsa-miR-618, hsa-miR-130b-5p, hsa-miR-30a-5p, hsa-miR-4804-3p, hsa-miR-1267, hsa-miR-21-5p, hsa-miR-4292, hsa-miR-221-3p, hsa-miR-4731-3p, hsa-miR-4430, hsa-miR-3135b, hsa-let-7i-5p, hsa-miR-125b-5p, hsa-miR-3126-5p, hsa-miR-5691, hsa-let-7c-5p, hsa-miR-20b-5p, hsa-miR-6754-5p, hsa-miR-4801, hsa-miR-4685-3p,
hsa-miR-5088-3p, hsa-miR-548n, hsa-miR-93-5p, hsa-miR-6790-3p, hsa-miR-4685-5p, hsa-miR-4441, hsa-miR-6818-3p, hsa-miR-30e-5p, hsa-miR-21-3p, hsa-miR-6833-3p, hsa-miR-412-3p, hsa-miR-6888-3p, hsa-miR-4270, hsa-miR-371b-3p, hsa-miR-593-3p, hsa-miR-17-5p, hsa-miR-143-5p, hsa-miR-5591-5p, hsa-miR-106a-5p, hsa-miR-107, hsa-miR-4516, hsa-miR-6754-3p, hsa-miR-4720-3p, hsa-miR-125a-5p, hsa-miR-7110-5p,
hsa-miR-375-3p, hsa-miR-603, hsa-miR-519a-3p, hsa-miR-518a-5p, hsa-miR-1181, hsa-miR-4423-5p, hsa-miR-6501-5p, hsa-miR-1237-3p, hsa-miR-4713-5p, hsa-miR-7114-3p, hsa-miR-340-5p, hsa-miR-6742-3p, hsa-miR-920, hsa-miR-6873-3p, hsa-miR-4639-3p, hsa-miR-15b-5p, hsa-miR-337-3p, hsa-miR-148a-3p, hsa-miR-744-3p, hsa-miR-4300, hsa-miR-6515-3p, hsa-miR-29b-1-5p, hsa-miR-296-3p, hsa-miR-6855-3p, hsa-miR-1197,
hsa-miR-9-5p, hsa-miR-6868-3p, hsa-miR-4316, hsa-miR-30c-5p, hsa-miR-7113-5p, hsa-miR-30b-5p, hsa-miR-6861-5p, hsa-miR-6872-3p, hsa-miR-6127, hsa-let-7a-5p, hsa-miR-5698, hsa-miR-6791-5p, hsa-miR-365a-5p, hsa-miR-4469, hsa-miR-122-5p, hsa-miR-6821-3p, hsa-miR-141-3p, hsa-miR-2276-5p, hsa-miR-519d-3p, hsa-miR-6807-5p, hsa-miR-223-3p, hsa-miR-7703, hsa-miR-874-3p, hsa-miR-1288-5p, hsa-miR-365b-5p,
hsa-miR-5589-3p, hsa-miR-629-3p
